SREBF1 (sterol regulatory element binding transcription factor 1)
Homo sapiens, ChEA3 tissue library, heart

Content: genes co-expressed with the factor in samples of this tissue

Co-expressed genes (300):
AP5Z1, SDF4, PEPD, LMF2, CLCN7, MGAT4B, B4GALT7, YIF1A, ATP13A1, LSS, NCLN, NAGLU, DDOST, GALNS, CYB561, ARSA, SLC52A2, MOGS, SLC35C1, AP2A1, ZDHHC8, HPS1, GRINA, CLPTM1L, RBCK1,
IRAK1, ALG12, LMAN2, SLC39A7, GMPPA, SCAMP4, NCKAP5L, SLC66A1, ABCB8, SLC35H1, GIPC1, SLC38A10, LZTR1, TMEM214, RIC8A, ARFIP2, RABAC1, FTSJ1, SLC35B2, TBC1D9B, PNPLA6, GNPTG, YDJC, B4GALT2, INF2,
SCARB1, SLC38A12, DDX49, PLOD3, RER1, IDUA, TAX1BP3, DHCR7, MAPK7, ERGIC1, AKT1S1, SYDE1, YKT6, TMEM115, BSDC1, COMMD5, TOLLIP, CIC, TBC1D10B, GPAT4, TMED9, LRFN3, NAGPA, SCAMP2, SLC27A4,
ATP6AP1, NOL6, PLPPR2, TRNP1, RASA3, CD320, GPR108, CARD19, CD276, ASL, EHD1, AP2A2, VARS1, GMPPB, NCDN, TRAF7, MAN2B1, ZYX, CLPTM1, CYB561D2, ABHD12, AP2S1, DNASE2, COLGALT1, TMEM250,
SLC2A6, PGLS, PIGS, SGSH, MAN1B1, SLC12A9, B3GAT3, TM9SF1, RABGGTA, PCNX3, PI4K2A, TRMT2A, ATP13A2, ABCD1, PTPN23, CANT1, ARHGDIA, VASN, CTDP1, CEP170B, BCAP31, RFNG, SPHK2, TMEM184B, PTTG1IP,
PIP5K1C, TADA3, ZFPL1, VKORC1, TSPAN17, RPS6KA4, NADK, VPS26B, GFUS, DDA1, SELENOM, SEC13, P4HB, RETREG2, SSH3, RELA, IMPDH1, EIPR1, KLF16, INSIG1, CCM2, GAK, RRBP1, RPN2, GPX1,
NDOR1, ZNHIT1, SNX8, TBC1D10A, TUBGCP2, FAM234A, MYDGF, TRMT61A, AMDHD2, PTDSS2, RPUSD1, YIF1B, GRN, ZNF408, CC2D1B, OSBPL5, RHOG, SLC39A3, SNAPC2, GSS, ALG1, TMEM198, GNB2, TFE3, FADS2,
RNPEP, C11orf24, TMEM63B, PSMB5, DEGS1, LRRC59, SMPD2, PRAF2, MAP2K2, GNA11, BLOC1S3, TMED3, TPD52L2, WDR46, SYVN1, GPR137, ZNF668, GPC1, SRPRA, FRMD8, PLXNB2, RPN1, GLMP, CHMP1A, SURF4,
CYBA, CTSA, NSDHL, PPIB, NAA10, SHISA5, STX5, NUMBL, ZFYVE1, SIDT2, CHID1, LDLRAP1, SLC61A1, CTTN, ZDHHC7, MAN2B2, RHOC, FAM53A, PLXNA3, ATP6V1H, PPP6R2, MED15, CORO1B, ZNF598, FAAP100,
GRB2, EFEMP2, RARA, PPP1R37, ABCC1, SIGMAR1, GAA, TATDN2, PISD, SIRT7, EDEM2, DGKQ, ABHD15, CAPZB, HMGXB3, SCAF1, LMF1, FBLIM1, NAGK, SSR2, CD99, AP1B1, DAP, TPRA1, DRG2,
EIF4G1, STIMATE, TECPR1, SLC45A3, SCARF2, HGH1, ATP6V0C, ARMC6, LAMP1, MYO9B, CCDC71, CHPF, TRAF3, NAT9, GOLGA2, NCSTN, TRPC4AP, APMAP, PLBD2, ZDHHC5, SUPT5H, VAT1, UBTD1, MIER2, EVI5L,
SLC25A1, SEC61A1, TMEM208, DCTD, PIAS3, RGS19, SHC1, UBE2Z, HS1BP3, SLC75A1, AKR7A2, SEC16A, PHETA2, PDIA3, TMEM150A, VPS18, SLC4A2, ATP6V0B, KCTD5, SEC24C, CD99L2, SIRT6, TMEM222, KDELR1, SNX17
